GO term: 4-nitrophenol metabolic process
Species: Mus musculus
Database: Gene Ontology annotations
Description: The chemical reactions and pathways involving 4-nitrophenol, a nitroaromatic compound which is used in the production of dyes, leather treatment agents, fungicides and as an intermediate in the production of the insecticide parathion.
Identifier: GO:0018960
Synonyms: 4-nitrophenol metabolism; p-nitrophenol metabolic process; p-nitrophenol metabolism
Parent terms: is a phenol-containing compound metabolic process
Aspect: biological process
Evidence codes: IEA electronic annotation; ISO sequence orthology

Genes annotated directly (2):
- Cyp2e1 (cytochrome P450, family 2, subfamily e, polypeptide 1): involved in, IEA; ISO
- Sult1a1 (sulfotransferase family 1A, phenol-preferring, member 1): involved in, ISO
